# resistance to benzamidine (part 1 of 2)

Organism: Schizosaccharomyces pombe
Source: PomBase single-locus phenotype annotations

An increased chemical resistance phenotype observed in the vegetative growth phase of the life cycle in which cells grow in the presence of a higher concentration of benzamidine than normal.

Genes whose perturbation gives this phenotype (462):
- rec14: rec14delta (deletion, cell growth assay) PMID:37787768
- atp12: atp12delta (deletion, cell growth assay) PMID:37787768
- rsa3: rsa3delta (deletion, cell growth assay) PMID:37787768
- rpl3202: rpl3202delta (deletion, cell growth assay) PMID:37787768
- trm8: trm8delta (deletion, cell growth assay) PMID:37787768
- SPOM_SPBC405.02C: SPBC405.02cdelta (deletion, cell growth assay) PMID:37787768
- rad57: rad57delta (deletion, cell growth assay) PMID:37787768
- cox17: cox17delta (deletion, cell growth assay) PMID:37787768
- rdp1: rdp1delta (deletion, cell growth assay) PMID:37787768
- pet802: pet802delta (deletion, cell growth assay) PMID:37787768
- rps1801 (40S ribosomal protein uS13): rps1801delta (deletion, cell growth assay) PMID:37787768
- rgp1: rgp1delta (deletion, cell growth assay) PMID:37787768
- rps2201: rps2201delta (deletion, cell growth assay) PMID:37787768
- oga1: oga1delta (deletion, cell growth assay) PMID:37787768
- int6 (translation initiation factor): int6delta (deletion, cell viability assay) PMID:34984977
- maa1: maa1delta (deletion, cell growth assay) PMID:37787768
- coq5: coq5delta (deletion, cell growth assay) PMID:37787768
- gpd1: gpd1delta (deletion, cell viability assay) PMID:34984977; gpd1delta (deletion, cell growth assay) PMID:37787768
- SPOM_SPBC18E5.08: SPBC18E5.08delta (deletion, cell growth assay) PMID:37787768
- SPOM_SPBC16H5.08C: SPBC16H5.08cdelta (deletion, cell growth assay) PMID:37787768
- pex3 (peroxin-3 peroxisome import protein): pex3delta (deletion, cell growth assay) PMID:37787768
- uap1: uap1delta (deletion, cell growth assay) PMID:37787768
- rqh1: rqh1delta (deletion, cell growth assay) PMID:37787768
- dcd1: dcd1delta (deletion, cell growth assay) PMID:37787768
- SPOM_SPAP8A3.07C: aro3delta (deletion, cell growth assay) PMID:37787768
- cyc1: cyc1delta (deletion, cell growth assay) PMID:37787768
- mug178: mug178delta (deletion, cell growth assay) PMID:37787768
- kti12: kti12delta (deletion, cell growth assay) PMID:37787768
- tif310: tif310delta (deletion, cell viability assay) PMID:34984977
- csm1: csm1delta (deletion, cell growth assay) PMID:37787768
- met1: met1delta (deletion, cell growth assay) PMID:37787768
- rpl901: rpl901delta (deletion, cell growth assay) PMID:37787768
- pro2: pro2delta (deletion, cell growth assay) PMID:37787768
- rpl39: rpl39delta (deletion, cell growth assay) PMID:37787768
- hht2: hht2delta (deletion, cell growth assay) PMID:37787768
- emc6: emc6delta (deletion, cell growth assay) PMID:37787768
- SPOM_SPBC17A3.05C: SPBC17A3.05cdelta (deletion, cell growth assay) PMID:37787768
- rqt2: rqt2delta (deletion, cell growth assay) PMID:37787768
- cyb502 (cytochrome b5): cyb502delta (deletion, cell growth assay) PMID:37787768
- vps1 (dynamin family protein Vps1): vps1delta (deletion, cell growth assay) PMID:37787768
- pxr1: pxr1delta (deletion, cell growth assay) PMID:37787768
- pmc1: pmc1delta (deletion, cell growth assay) PMID:37787768
- SPOM_SPCC191.01: SPCC191.01delta (deletion, cell growth assay) PMID:37787768
- rps401: rps401delta (deletion, cell growth assay) PMID:37787768
- hob3: hob3delta (deletion, cell growth assay) PMID:37787768
- tos4 (transcription factor): tos4delta (deletion, cell growth assay) PMID:37787768
- sdc1: sdc1delta (deletion, cell growth assay) PMID:37787768
- hit1: hit1delta (deletion, cell growth assay) PMID:37787768
- efm6: efm6delta (deletion, cell growth assay) PMID:37787768
- cox18 (protein Cox18): cox18delta (deletion, cell growth assay) PMID:37787768
- pin1: pin1delta (deletion, cell growth assay) PMID:37787768
- SPOM_SPAC186.03: SPAC186.03delta (deletion, cell growth assay) PMID:37787768
- sbh1: sbh1delta (deletion, cell growth assay) PMID:37787768
- rpl2102: rpl2102delta (deletion, cell growth assay) PMID:37787768
- mex67: mex67delta (deletion, cell growth assay) PMID:37787768
- gyp3: gyp3delta (deletion, cell growth assay) PMID:37787768
- gcn20: gcn20delta (deletion, cell growth assay) PMID:37787768
- mit1: mit1delta (deletion, cell growth assay) PMID:37787768
- rpl1202: rpl1202delta (deletion, cell growth assay) PMID:37787768
- csx1: csx1delta (deletion, cell growth assay) PMID:37787768
- tri1: tri1delta (deletion, cell growth assay) PMID:37787768
- did2: did2delta (deletion, cell growth assay) PMID:37787768
- ada2: ada2delta (deletion, cell growth assay) PMID:37787768
- SPOM_SPBPB7E8.01 (uncharacterized protein): SPBPB7E8.01delta (deletion, cell growth assay) PMID:37787768
- arp9 (SWI/SNF and RSC complex subunit Arp9): arp9delta (deletion, cell growth assay) PMID:37787768
- cho2: cho2delta (deletion, cell growth assay) PMID:37787768
- hpz2: hpz2delta (deletion, cell growth assay) PMID:37787768
- hap2: hap2delta (deletion, cell growth assay) PMID:37787768
- upf2: upf2delta (deletion, cell growth assay) PMID:37787768
- SPOM_SPCC594.04C: SPCC594.04cdelta (deletion, cell growth assay) PMID:37787768
- ptc4: ptc4delta (deletion, cell growth assay) PMID:37787768
- rps1702: rps1702delta (deletion, cell growth assay) PMID:37787768
- coq7: coq7delta (deletion, cell growth assay) PMID:37787768
- ppk14: ppk14delta (deletion, cell growth assay) PMID:37787768
- git1: git1delta (deletion, cell growth assay) PMID:37787768
- cox4: cox4delta (deletion, cell growth assay) PMID:37787768
- alp31: alp31delta (deletion, cell growth assay) PMID:37787768
- rhp14: rhp14delta (deletion, cell growth assay) PMID:37787768
- pfd3: pfd3delta (deletion, cell growth assay) PMID:37787768
- ctr5: ctr5delta (deletion, cell growth assay) PMID:37787768
- mbx2: mbx2delta (deletion, cell growth assay) PMID:37787768
- SPOM_SPCC825.01: SPCC825.01delta (deletion, cell growth assay) PMID:37787768
- upf1: upf1delta (deletion, cell growth assay) PMID:37787768
- qcr8: qcr8delta (deletion, cell growth assay) PMID:37787768
- rps1502: rps1502delta (deletion, cell growth assay) PMID:37787768
- rpl3601: rpl3601delta (deletion, cell growth assay) PMID:37787768
- rps402: rps402delta (deletion, cell growth assay) PMID:37787768
- atg1803: atg1803delta (deletion, cell growth assay) PMID:37787768
- dbr1: dbr1delta (deletion, cell growth assay) PMID:37787768
- mub1: mub1delta (deletion, cell growth assay) PMID:37787768
- cyt2: cyt2delta (deletion, cell growth assay) PMID:37787768
- new25: new25delta (deletion, cell growth assay) PMID:37787768
- red1 (protein Red1): red1delta (deletion, cell growth assay) PMID:37787768
- rps002: rps002delta (deletion, cell growth assay) PMID:37787768
- cap1: cap1delta (deletion, cell growth assay) PMID:37787768
- rga2: rga2delta (deletion, cell growth assay) PMID:37787768
- rad2: rad2delta (deletion, cell growth assay) PMID:37787768
- for3 (formin For3): for3delta (deletion, cell growth assay) PMID:37787768
- eaf7: eaf7delta (deletion, cell growth assay) PMID:37787768
- mrs2: mrs2delta (deletion, cell growth assay) PMID:37787768
- tpp1: tpp1delta (deletion, cell growth assay) PMID:37787768
- ilv5: ilv5delta (deletion, cell growth assay) PMID:37787768
- pef1: pef1delta (deletion, cell viability assay) PMID:34984977
- rps23: rps23delta (deletion, cell growth assay) PMID:37787768
- SPOM_SPAC227.17C: rea1delta (deletion, cell viability assay) PMID:34984977; rea1delta (deletion, cell growth assay) PMID:37787768
- med6: med6delta (deletion, cell growth assay) PMID:37787768
- ubp16: ubp16delta (deletion, cell growth assay) PMID:37787768
- paf1: paf1delta (deletion, cell growth assay) PMID:37787768
- cdr1: cdr1delta (deletion, cell growth assay) PMID:37787768
- ptr2: ptr2delta (deletion, cell growth assay) PMID:37787768
- sin1: sin1delta (deletion, cell growth assay) PMID:37787768
- rpl2402: rpl2402delta (deletion, cell growth assay) PMID:37787768
- grx5: grx5delta (deletion, cell growth assay) PMID:37787768
- rsc1: rsc1delta (deletion, cell growth assay) PMID:37787768
- wdr44: wdr44delta (deletion, cell viability assay) PMID:34984977
- rpm2: rpm2delta (deletion, cell growth assay) PMID:37787768
- ptc2: ptc2delta (deletion, cell growth assay) PMID:37787768
- rng9 (protein Rng9): rng9delta (deletion, cell growth assay) PMID:37787768
- cbs2: cbs2delta (deletion, cell growth assay) PMID:37787768
- SPOM_SPCC1672.11C: SPCC1672.11cdelta (deletion, cell growth assay) PMID:37787768
- syt22: syt22delta (deletion, cell growth assay) PMID:37787768
- sal3: sal3delta (deletion, cell growth assay) PMID:37787768
- SPOM_SPAC3C7.04: SPAC3C7.04delta (deletion, cell growth assay) PMID:37787768
- coq6 (monooxygenase Coq6): coq6delta (deletion, cell growth assay) PMID:37787768
- tma20: tma20delta (deletion, cell growth assay) PMID:37787768
- pnk1: pnk1delta (deletion, cell growth assay) PMID:37787768
- spc1: spc1delta (deletion, cell growth assay) PMID:37787768
- rpl4301: rpl4301delta (deletion, cell growth assay) PMID:37787768
- clr3: clr3delta (deletion, cell growth assay) PMID:37787768
- mak2: mak2delta (deletion, cell growth assay) PMID:37787768
- dip1: dip1delta (deletion, cell growth assay) PMID:37787768
- nup37: nup37delta (deletion, cell growth assay) PMID:37787768
- elp3: elp3delta (deletion, cell viability assay) PMID:34984977
- swi3: swi3delta (deletion, cell growth assay) PMID:37787768
- sec67: sec67delta (deletion, cell growth assay) PMID:37787768
- yta12 (m-AAA protease Yta12): yta12delta (deletion, cell growth assay) PMID:37787768
- met8: met8delta (deletion, cell growth assay) PMID:37787768
- isn1 (IMP 5'-nucleotidase): isn1delta (deletion, cell growth assay) PMID:37787768
- rik1: rik1delta (deletion, cell growth assay) PMID:37787768
- rpl702: rpl702delta (deletion, cell growth assay) PMID:37787768
- rga7: rga7delta (deletion, cell growth assay) PMID:37787768
- pfd6: pfd6delta (deletion, cell growth assay) PMID:37787768
- ptf1: ptf1delta (deletion, cell growth assay) PMID:37787768
- hip3: hip3delta (deletion, cell growth assay) PMID:37787768
- stg1: stg1delta (deletion, cell growth assay) PMID:37787768
- rpa12: rpa12delta (deletion, cell growth assay) PMID:37787768
- dbp7: dbp7delta (deletion, cell growth assay) PMID:37787768
- prz1: prz1delta (deletion, cell growth assay) PMID:37787768
- hmt2: hmt2delta (deletion, cell growth assay) PMID:37787768
- vps11: vps11delta (deletion, cell growth assay) PMID:37787768
- ilv1: ilv1delta (deletion, cell growth assay) PMID:37787768
- rpl1002: rpl1002delta (deletion, cell growth assay) PMID:37787768
- aah1: aah1delta (deletion, cell growth assay) PMID:37787768
- tup11: tup11delta (deletion, cell growth assay) PMID:37787768
- mhf2: mhf2delta (deletion, cell growth assay) PMID:37787768
- rps2401: rps2401delta (deletion, cell growth assay) PMID:37787768
- rpl3602 (60S ribosomal protein L36): rpl3602delta (deletion, cell growth assay) PMID:37787768
- dhm2: dhm2delta (deletion, cell growth assay) PMID:37787768
- rps101: rps101delta (deletion, cell growth assay) PMID:37787768
- rnf13: rnf13delta (deletion, cell growth assay) PMID:37787768
- tps1: tps1delta (deletion, cell growth assay) PMID:37787768
- SPOM_SPAC56E4.03: SPAC56E4.03delta (deletion, cell growth assay) PMID:37787768
- ubi5: ubi5delta (deletion, cell growth assay) PMID:37787768
- vps20: vps20delta (deletion, cell growth assay) PMID:37787768
- SPOM_SPBC30D10.05C: nre1delta (deletion, cell growth assay) PMID:37787768
- sft2: sft2delta (deletion, cell growth assay) PMID:37787768
- elp5: elp5delta (deletion, cell growth assay) PMID:37787768
- frg1: frg1delta (deletion, cell growth assay) PMID:37787768
- atg24: atg24delta (deletion, cell growth assay) PMID:37787768
- sen1: sen1delta (deletion, cell growth assay) PMID:37787768
- hsr1: hsr1delta (deletion, cell growth assay) PMID:37787768
- gsa1: gsa1delta (deletion, cell growth assay) PMID:37787768
- atf1: atf1delta (deletion, cell growth assay) PMID:37787768
- rpl401: rpl401delta (deletion, cell growth assay) PMID:37787768
- mtq2: mtq2delta (deletion, cell growth assay) PMID:37787768
- ngg1: ngg1delta (deletion, cell growth assay) PMID:37787768
- sgf73: sgf73delta (deletion, cell growth assay) PMID:37787768
- rps602: rps602delta (deletion, cell growth assay) PMID:37787768
- tsr401: tsr401delta (deletion, cell growth assay) PMID:37787768
- mlo1: mlo1delta (deletion, cell growth assay) PMID:37787768
- cpc2: cpc2delta (deletion, cell growth assay) PMID:37787768
- tea2: tea2delta (deletion, cell growth assay) PMID:37787768
- alg6: alg6delta (deletion, cell growth assay) PMID:37787768
- shd1: shd1delta (deletion, cell viability assay) PMID:34984977; shd1delta (deletion, cell growth assay) PMID:37787768
- tsc2: tsc2delta (deletion, cell growth assay) PMID:37787768
- kap114: kap114delta (deletion, cell growth assay) PMID:37787768
- nop16: nop16delta (deletion, cell growth assay) PMID:37787768
- gpa2: gpa2delta (deletion, cell growth assay) PMID:37787768
- ccq1: ccq1delta (deletion, cell growth assay) PMID:37787768
- rpl1801: rpl1801delta (deletion, cell growth assay) PMID:37787768
- ade9: ade9delta (deletion, cell growth assay) PMID:37787768
- cdc73: cdc73delta (deletion, cell growth assay) PMID:37787768
- dom34: dom34delta (deletion, cell growth assay) PMID:37787768
- dsc4: dsc4delta (deletion, cell growth assay) PMID:37787768
- cys11: cys11delta (deletion, cell growth assay) PMID:37787768
- dma1: dma1delta (deletion, cell growth assay) PMID:37787768
- pom1 (DYRK family cell polarity protein kinase Pom1): pom1delta (deletion, cell growth assay) PMID:37787768
- nur1 (protein nur1): nur1delta (deletion, cell growth assay) PMID:37787768
- rad51: rad51delta (deletion, cell growth assay) PMID:37787768
- rpl4302: rpl4302delta (deletion, cell growth assay) PMID:37787768
- rpl15: rpl15delta (deletion, cell growth assay) PMID:37787768
- rpp102: rpp102delta (deletion, cell growth assay) PMID:37787768
- SPOM_SPBC1604.03C: SPBC1604.03cdelta (deletion, cell growth assay) PMID:37787768
- moe1: moe1delta (deletion, cell viability assay) PMID:34984977
- nab2: nab2delta (deletion, cell growth assay) PMID:37787768
- pvg1: pvg1delta (deletion, cell growth assay) PMID:37787768
- rps3001: rps3001delta (deletion, cell growth assay) PMID:37787768
- SPOM_SPBC1604.12: SPBC1604.12delta (deletion, cell growth assay) PMID:37787768
- alp14: alp14delta (deletion, cell growth assay) PMID:37787768
- rps2601: rps2601delta (deletion, cell growth assay) PMID:37787768
- rtf2: rtf2delta (deletion, cell growth assay) PMID:37787768
- dph4: dph4delta (deletion, cell growth assay) PMID:37787768
- rps801: rps801delta (deletion, cell growth assay) PMID:37787768
- svf1: svf1delta (deletion, cell growth assay) PMID:37787768
- met3: met3delta (deletion, cell growth assay) PMID:37787768
- iec1: iec1delta (deletion, cell growth assay) PMID:37787768
- rps001: rps001delta (deletion, cell growth assay) PMID:37787768
- apl6: apl6delta (deletion, cell growth assay) PMID:37787768
- elp6: elp6delta (deletion, cell viability assay) PMID:34984977
- cox9: cox9delta (deletion, cell growth assay) PMID:37787768
- pfl8: pfl8delta (deletion, cell growth assay) PMID:37787768
- rps2802: rps2802delta (deletion, cell growth assay) PMID:37787768
- mrpl1 (mitochondrial 54S ribosomal protein uL1m): mrpl1delta (deletion, cell viability assay) PMID:34984977
- sds23: sds23delta (deletion, cell growth assay) PMID:37787768
- nce103: nce103delta (deletion, cell growth assay) PMID:37787768
- rps1102: rps1102delta (deletion, cell growth assay) PMID:37787768
- iec3: iec3delta (deletion, cell growth assay) PMID:37787768
- mpa1: mpa1delta (deletion, cell growth assay) PMID:37787768
- cta4: cta4delta (deletion, cell growth assay) PMID:37787768
- rpl2301: rpl2301delta (deletion, cell growth assay) PMID:37787768
- mfc1: mfc1delta (deletion, cell growth assay) PMID:37787768
- hrp3: hrp3delta (deletion, cell growth assay) PMID:37787768
- csi1: csi1delta (deletion, cell growth assay) PMID:37787768

Identifier: FYPO:0009036
Synonyms: resistance to benzamidine during vegetative growth; resistant to benzamidine
Parent terms: is a increased resistance to chemical during vegetative growth
